Organism: Homo sapiens
Source: Enrichr library Rare Diseases AutoRIF ARCHS4 Predictions
Set type: genes associated with a disease
Resource: https://amp.pharm.mssm.edu/geneshot/

Genes (200):
POLD1, RUSF1, ANGPTL3, PRPF8, EEF2, FTCD, ALDH4A1, ADIPOR2, UPF1, ADH1A, RCC2, PDIA4, ESRRA, CERS2, ERF, INTS1, PTPA, CLPTM1L, DLST, CYP2C9, ADAM15, PRPF19, MTOR, INCENP, SERPINA4,
ALB, PES1, TTLL12, TDO2, LARP1, MLEC, SLC39A14, NOMO1, ILRUN, NELFB, SLC22A1, NUCB1, HPR, BAAT, C8B, PRKCSH, AP3D1, P4HB, KNG1, AFM, PC, SLC22A7, SND1, ARG1, DDX54,
F2, REPIN1, PTBP1, SLC4A2, APOC1, GLUD1, UGT2B7, ERGIC1, HDLBP, ITIH4, FAM120A, APOA5, AKT1, F9, PABPC4, SLC2A2, EPHX1, PHRF1, SMPD4, PCYT2, MAT1A, BSG, NUP210, NPLOC4, HAO1,
SUPT6H, SDF4, DNM2, CLPTM1, ZDHHC5, MAZ, E2F1, HPN, NOC2L, TRAF7, ATAD3A, FLII, CARM1, GTF3C1, ABCG8, HPX, CPB2, LRP5, ACSM5, PLG, SLC39A7, GSR, DPYS, NOP9, TRAP1,
RPTOR, SEC16A, TKT, MTND4P20, ATXN2L, ORM2, POR, TRRAP, U2AF2, PAH, RBP5, AKR1C4, FKBP4, ITIH1, UBR4, PCNX3, HNRNPUL1, KIFC1, BAG6, TBC1D9B, APOC4-APOC2, RAD23B, RAB35, GATAD2A, MBL2,
TAOK2, PCK2, SMG5, KDM5C, HDGF, APH1A, SERPINC1, POM121, NFE2L1, SURF4, HNRNPL, DHCR7, C8A, ORM1, SKIC2, HCFC1, RCC1, IRAK1, GANAB, SLC1A5, CNOT1, UGT1A4, SHMT1, EIF3B, TAF15,
HUWE1, SZRD1, WDR5, CHERP, PSMD3, PRRC2A, SLCO1B1, LRRC59, AGXT, DAZAP1, NUP205, SLC25A10, ANAPC2, TRIM28, MGAT4B, EIF4H, HIRA, MYBBP1A, CYP4A11, CLUH, GALNT2, DIAPH1, PPP6R1, CALR, SEC61A1,
IPO4, BLTP2, FURIN, AARS1, MOGS, LONP1, NOP14, KHSRP, HYOU1, SMARCD2, DHX37, AHCY, VARS1, SLC7A1, NACC1, AKT1S1, EIF4G1, LMNB2, SEPHS2, PIEZO1, SLC27A4, RPN1, HSD17B6, HPD, GCN1

Gene set: Transcobalamin 1 deficiency
